Curated Gene Ontology annotations of one organism (part 4 of 4)
Evidence codes: EXP inferred from experiment; IC inferred by curator; IDA direct assay; IMP mutant phenotype; IPI physical interaction; ISS sequence or structural similarity; ND no data

sister chromatid cohesion (biological process, GO:0007062)
- mcmbp: involved in, ISS

skeletal muscle satellite cell migration (biological process, GO:1902766)
- RHOC (Rho-related GTP-binding protein RhoC): involved in, ISS
- rhoab (Ras homolog gene family, member Ab): involved in, ISS
- RHOA (Transforming protein RhoA): involved in, ISS

snRNA export from nucleus (biological process, GO:0006408)
- ncbp2: involved in, ISS

snRNA import into nucleus (biological process, GO:0061015)
- ran: involved in, ISS

sodium ion homeostasis (biological process, GO:0055078)
- LOC106607462: involved in, ISS
- gh: involved in, ISS
- LOC100136588: involved in, ISS

tail-anchored membrane protein insertion into ER membrane (biological process, GO:0071816)
- get4: involved in, ISS
- ubl4aa: involved in, ISS
- ubl4ab: involved in, ISS
- emc4: involved in, ISS

taurine metabolic process (biological process, GO:0019530)
- pter: involved in, ISS

toxin metabolic process (biological process, GO:0009404)
- ARL1: involved in, ISS

translational initiation (biological process, GO:0006413)
- EI2BE: involved in, ISS
- EI2BG: involved in, ISS
- eif3e: involved in, ISS
- eif3h: involved in, ISS

tricellular tight junction assembly (biological process, GO:1904274)
- MALD2: involved in, ISS (occurs in gill; occurs in epithelium)

type I interferon-mediated signaling pathway (biological process, GO:0060337)
- STAT1: involved in, IDA PMID:25379383
- STAT1a: involved in, IDA PMID:25379383
- B7SVJ4: involved in, ISS
- X2KK07: involved in, IDA PMID:25379383
- IFNA2: involved in, ISS
- A7LH49: involved in, IDA PMID:25379383
- STAT3: involved in, IDA PMID:25379383
- X2KN52: involved in, IDA PMID:25379383
- IFNA1: involved in, IMP PMID:24582990; involved in, IDA PMID:21697489
- IRF9: involved in, IDA PMID:25379383
- STAT2: involved in, IDA PMID:25379383

type II interferon-mediated signaling pathway (biological process, GO:0060333)
- D2D0D7: involved in, ISS
- STAT1: involved in, IDA PMID:25379383; involved in, IDA (occurs in head kidney; occurs in leukocyte; occurs in spleen; occurs in lymphocyte) PMID:20353564
- STAT1a: involved in, IDA PMID:25379383; involved in, IDA (occurs in head kidney; occurs in leukocyte; occurs in spleen; occurs in lymphocyte) PMID:20353564
- X2KK07: involved in, IDA PMID:25379383
- A7LH49: involved in, IDA PMID:25379383; involved in, IDA (occurs in head kidney; occurs in leukocyte; occurs in spleen; occurs in lymphocyte) PMID:20353564
- STAT3: involved in, IDA PMID:25379383
- X2KN52: involved in, IDA PMID:25379383
- STAT2: involved in, IDA PMID:25379383

ubiquitin-dependent protein catabolic process (biological process, GO:0006511)
- rnf146: involved in, ISS

unsaturated fatty acid biosynthetic process (biological process, GO:0006636)
- Fadsd5: involved in, IMP (has input icosatetraenoic acid; has output icosapentaenoic acid) PMID:15549653
- D6fad_b (Cytochrome b5 heme-binding domain-containing protein): involved in, IMP (has input alpha-linolenic acid; has output all-cis-octadeca-6,9,12,15-tetraenoic acid; has input linoleic acid; has output gamma-linolenic acid) PMID:20403458; involved in, IMP (has input fatty acid 20:3; has output icosatetraenoic acid; has input (11Z,14Z)-icosadienoic acid; has output all-cis-icosa-8,11,14-trienoic acid) PMID:21571087
- D6fad_c (Cytochrome b5 heme-binding domain-containing protein): involved in, IMP (has input alpha-linolenic acid; has output all-cis-octadeca-6,9,12,15-tetraenoic acid; has input linoleic acid; has output gamma-linolenic acid) PMID:20403458

vasodilation (biological process, GO:0042311)
- ANFC1 (C-type natriuretic peptide 1): involved in, ISS

very long-chain fatty acid biosynthetic process (biological process, GO:0042761)
- elovl4: involved in, IMP (has input icosapentaenoic acid; has output docosapentaenoic acid; has input arachidonic acid; has output docosatetraenoic acid; has input docosahexaenoic acid) PMID:21377536

wound healing, spreading of cells (biological process, GO:0044319)
- RHOC: involved in, ISS
- rhoab: involved in, ISS
- RHOA: involved in, ISS

2 iron, 2 sulfur cluster binding (molecular function, GO:0051537)
- ciapin1-A (Anamorsin-A): enables, ISS
- ciapin1-B (Anamorsin-B): enables, ISS
- cisd2b: enables, ISS
- cisd2a: enables, ISS

5-aminolevulinate synthase activity (molecular function, GO:0003870)
- HEM0: enables, ISS

ATP hydrolysis activity (molecular function, GO:0016887)
- actb: enables, ISS
- eif4a3: enables, ISS

ATPase binding (molecular function, GO:0051117)
- B0S4R3: enables, IPI with UniProtKB:C0PUF8 (occurs in gill) PMID:20702795; enables, IPI with UniProtKB:C0H8U1 (occurs in gill) PMID:20702795
- B0S4R4: enables, IPI with UniProtKB:C0PUF8 (occurs in gill) PMID:20702795; enables, IPI with UniProtKB:C0H8U1 (occurs in gill) PMID:20702795

D-mannose binding (molecular function, GO:0005537)
- Q68S96 (C-type lectin domain-containing protein): enables, IDA PMID:18272393
- AJL2: enables, IDA PMID:10390051; enables, IDA PMID:10390056; enables, IDA PMID:21109028

DNA binding (molecular function, GO:0003677)
- ROA0: enables, IMP (occurs in mononuclear phagocyte; occurs in head kidney; occurs in cytoplasm) PMID:23452377
- NCOA5 (RRM domain-containing protein): enables, IMP (occurs in mononuclear phagocyte; occurs in head kidney) PMID:23452377
- TLR9: enables, IMP (occurs in mononuclear phagocyte; occurs in head kidney; occurs in endolysosome) PMID:23452377

DNA-binding transcription activator activity (molecular function, GO:0001216)
- IRF-3: enables, IMP (has input UniProtKB:Q6XQG7) PMID:20494444
- IRF2: enables, IMP (has input UniProtKB:Q6XQG7) PMID:20494444
- IRF-2: enables, IMP (has input UniProtKB:Q6XQG7) PMID:20494444
- IRF3: enables, IMP (has input UniProtKB:Q6XQG7) PMID:20494444
- IRF-7B: enables, IMP (has input UniProtKB:Q6XQG7) PMID:20494444
- IRF1: enables, IMP (has input UniProtKB:Q6XQG7) PMID:20494444

DNA-binding transcription factor activity (molecular function, GO:0003700)
- IRF1: enables, IDA (occurs in macrophage; part of head kidney) PMID:23548829
- IRF-1: enables, IDA (occurs in macrophage; part of head kidney) PMID:23548829
- zgpat: enables, ISS

FBXO family protein binding (molecular function, GO:0098770)
- TIMP2 (Metalloproteinase inhibitor 2): enables, ISS

FYXD domain binding (molecular function, GO:0098750)
- AT1A1: enables, IPI with UniProtKB:B0S4R3 (occurs in gill) PMID:20702795; enables, IPI with UniProtKB:B0S4R4 (occurs in gill) PMID:20702795

G protein-coupled receptor activity (molecular function, GO:0004930)
- gpr183: enables, ISS

GDP-mannose 4,6-dehydratase activity (molecular function, GO:0008446)
- GMDS: enables, ISS

GTP binding (molecular function, GO:0005525)
- ran: enables, ISS
- ARL1: enables, ISS

GTPase activity (molecular function, GO:0003924)
- ran: enables, ISS
- ARL1: enables, ISS

L-leucine binding (molecular function, GO:0070728)
- S6A19: enables, IDA PMID:27255547

N-acetyltaurine hydrolase activity (molecular function, GO:0141215)
- pter: enables, ISS

N-acylneuraminate cytidylyltransferase activity (molecular function, GO:0008781)
- NEUA: enables, ISS

NADH dehydrogenase (ubiquinone) activity (molecular function, GO:0008137)
- MT-ND4L: enables, ISS

NADP+ binding (molecular function, GO:0070401)
- GMDS: enables, ISS

NEDD8 ligase activity (molecular function, GO:0061663)
- rbx1: enables, ISS

P-type sodium:potassium-exchanging transporter activity (molecular function, GO:0005391)
- NAKa1c: enables, IDA (occurs in gill) PMID:25263190
- ATP1A1C/ii: enables, IDA (occurs in gill) PMID:25263190
- ATP1A1A: enables, IDA (occurs in gill) PMID:19946077; enables, IDA (occurs in pharyngeal arch derived gill) PMID:23487266
- ATP1A1B/ii: enables, IDA (occurs in gill filament; occurs in ionocyte; occurs in gill lamella) PMID:15767302; enables, IDA (occurs in pharyngeal arch derived gill) PMID:23487266
- ATP1A1: enables, IDA (occurs in gill) PMID:19946077
- NAKa1a: enables, IDA (occurs in pharyngeal arch derived gill) PMID:23487266
- AT1A1: enables, IDA (occurs in pharyngeal arch derived gill) PMID:23487266
- ATP1A1B/i: enables, IDA (occurs in gill filament; occurs in ionocyte; occurs in gill lamella) PMID:15767302; enables, IDA (occurs in gill) PMID:19946077; enables, IDA (occurs in pharyngeal arch derived gill) PMID:23487266

RNA 7-methylguanosine cap binding (molecular function, GO:0000340)
- ncbp2: enables, ISS

SOCS family protein binding (molecular function, GO:0097678)
- STAT1: enables, IMP PMID:24582990
- SOCS1: enables, IMP PMID:24582990

STAT family protein binding (molecular function, GO:0097677)
- S5RRC4: enables, IPI with UniProtKB:A7LH49 PMID:25379383; enables, IPI with UniProtKB:C7EY83 PMID:25379383; enables, IPI with UniProtKB:B5X3E8 PMID:25379383
- STAT1: enables, IPI with UniProtKB:B9UYM8, UniProtKB:C0PUF7, UniProtKB:X2KK07, UniProtKB:X2KN52 PMID:25379383
- STAT1a: enables, IPI with UniProtKB:B9UYM8, UniProtKB:C0PUF7, UniProtKB:X2KK07, UniProtKB:X2KN52 PMID:25379383
- S5RNB2: enables, IPI with UniProtKB:A7LH49 PMID:25379383; enables, IPI with UniProtKB:C7EY83 PMID:25379383; enables, IPI with UniProtKB:B5X3E8 PMID:25379383
- S5R5H7: enables, IPI with UniProtKB:A7LH49 PMID:25379383; enables, IPI with UniProtKB:C7EY83 PMID:25379383; enables, IPI with UniProtKB:B5X3E8 PMID:25379383
- X2KK07: enables, IPI with UniProtKB:B5X3E8 PMID:25379383; enables, IPI with UniProtKB:C7EY83 PMID:25379383; enables, IPI with UniProtKB:A7LH49 PMID:25379383
- S5RA51: enables, IPI with UniProtKB:A7LH49 PMID:25379383; enables, IPI with UniProtKB:C7EY83 PMID:25379383; enables, IPI with UniProtKB:B5X3E8 PMID:25379383
- A7LH49: enables, IPI with UniProtKB:B9UYM8, UniProtKB:C0PUF7, UniProtKB:X2KK07, UniProtKB:X2KN52 PMID:25379383
- STAT3: enables, IPI with UniProtKB:B5X3E8 PMID:25379383; enables, IPI with UniProtKB:C7EY83 PMID:25379383; enables, IPI with UniProtKB:A7LH49 PMID:25379383
- X2KN52: enables, IPI with UniProtKB:B5X3E8 PMID:25379383; enables, IPI with UniProtKB:C7EY83 PMID:25379383; enables, IPI with UniProtKB:A7LH49 PMID:25379383
- SOCS1: enables, IMP PMID:24582990
- S5R2L7: enables, IPI with UniProtKB:A7LH49 PMID:25379383; enables, IPI with UniProtKB:C7EY83 PMID:25379383; enables, IPI with UniProtKB:B5X3E8 PMID:25379383
- STAT2: enables, IPI with UniProtKB:B5X3E8 PMID:25379383; enables, IPI with UniProtKB:C7EY83 PMID:25379383; enables, IPI with UniProtKB:A7LH49 PMID:25379383

TIR domain binding (molecular function, GO:0070976)
- IRF-3: enables, IPI with UniProtKB:B3SRQ2 PMID:21990356; enables, IPI with UniProtKB:B2KNI9 PMID:21990356
- B6CBU8: enables, IPI with UniProtKB:B3SRQ2 PMID:21990356; enables, IPI with UniProtKB:B2KNI9 PMID:21990356
- IRF7: enables, IPI with UniProtKB:B3SRQ2 PMID:21990356; enables, IPI with UniProtKB:B2KNI9 PMID:21990356
- IRF3: enables, IPI with UniProtKB:B3SRQ2 PMID:21990356; enables, IPI with UniProtKB:B2KNI9 PMID:21990356
- IRF-7B: enables, IPI with UniProtKB:B3SRQ2 PMID:21990356; enables, IPI with UniProtKB:B2KNI9 PMID:21990356

Toll-like receptor binding (molecular function, GO:0035325)
- UNC93B1: enables, IPI with UniProtKB:W8W3N8, UniProtKB:W8W3P0, UniProtKB:W8W3S0 PMID:25576824

UFM1 conjugating enzyme activity (molecular function, GO:0061657)
- ufc1: enables, ISS

acyl-CoA 6-desaturase activity (molecular function, GO:0016213)
- Q6SES0 (Cytochrome b5 heme-binding domain-containing protein): enables, IMP (has input alpha-linolenic acid; has output all-cis-octadeca-6,9,12,15-tetraenoic acid; has input (5Z,11Z,14Z,17Z)-icosatetraenoic acid; has output all-cis-5,8,11,14,17-icosapentaenoic acid; has input linoleic acid) PMID:15825826

alpha-galactosidase activity (molecular function, GO:0004557)
- AGAL: enables, ISS

cadmium ion binding (molecular function, GO:0046870)
- mta: enables, ISS
- LOC100136589: enables, ISS

calcium ion binding (molecular function, GO:0005509)
- TNNC1 (Troponin C, slow skeletal and cardiac muscles): enables, ISS
- Q68S96: enables, IDA PMID:18272393
- AJL2: enables, IDA PMID:10390051

catalytic activity (molecular function, GO:0003824)
- AGAL: enables, ISS

choline transmembrane transporter activity (molecular function, GO:0015220)
- slc44a2: enables, ISS

chromatin binding (molecular function, GO:0003682)
- kdm8: enables, ISS
- mcmbp: enables, ISS (happens during mitotic S phase)

core promoter sequence-specific DNA binding (molecular function, GO:0001046)
- fkh (Fork-head domain-containing protein): enables, IDA PMID:10668792

cysteine-type deubiquitinase activity (molecular function, GO:0004843)
- usp12: enables, ISS

cysteine-type endopeptidase activity (molecular function, GO:0004197)
- usp12: enables, ISS

cysteine-type endopeptidase inhibitor activity (molecular function, GO:0004869)
- LOC106584303: enables, IDA PMID:10583403
- salarin: enables, IDA PMID:10583403

cytochrome-c oxidase activity (molecular function, GO:0004129)
- mt-co2: enables, ISS
- mt-co3: enables, ISS
- mt-co1: enables, ISS

double-stranded RNA binding (molecular function, GO:0003725)
- DHX58: enables, ISS

endopeptidase activity (molecular function, GO:0004175)
- TPP1: enables, ISS

enzyme activator activity (molecular function, GO:0008047)
- ARL1: enables, ISS

estradiol binding (molecular function, GO:1903924)
- esr1: enables, ISS
- ESR1: enables, ISS

ethanolamine transmembrane transporter activity (molecular function, GO:0034228)
- slc44a2: enables, ISS

eukaryotic translation initiation factor 2alpha kinase activity (molecular function, GO:0004694)
- PKZ: enables, IMP PMID:18076653

fatty acid elongase activity (molecular function, GO:0009922)
- ELOVL5: enables, IMP (has input all-cis-octadeca-6,9,12,15-tetraenoic acid; has output icosatetraenoic acid; has input gamma-linolenic acid; has output all-cis-icosa-8,11,14-trienoic acid; has input icosapentaenoic acid) PMID:15549653; enables, IMP (has input all-cis-octadeca-6,9,12,15-tetraenoic acid; has output icosatetraenoic acid; has input gamma-linolenic acid; has output all-cis-icosa-8,11,14-trienoic acid; has input icosapentaenoic acid) PMID:19184219
- ELOVL2: enables, IMP (has input all-cis-octadeca-6,9,12,15-tetraenoic acid; has output icosatetraenoic acid; has input gamma-linolenic acid; has output all-cis-icosa-8,11,14-trienoic acid; has input icosapentaenoic acid) PMID:19184219

follicle-stimulating hormone receptor activity (molecular function, GO:0004963)
- fsh-R: enables, IMP PMID:19442667
- TSHR: enables, IMP PMID:19442667

follicle-stimulating hormone receptor binding (molecular function, GO:0031762)
- Q9W6Q7: enables, ISS

fructose-bisphosphate aldolase activity (molecular function, GO:0004332)
- B5DGM7 (Fructose-bisphosphate aldolase A): enables, ISS

galactose binding (molecular function, GO:0005534)
- Q68S96: enables, IDA PMID:18272393
- SAL: enables, ISS

galactosylceramidase activity (molecular function, GO:0004336)
- galc: enables, ISS

glycerol channel activity (molecular function, GO:0015254)
- AQP8: enables, IDA PMID:23868847
- aqp8ab: enables, IDA PMID:23868847

growth hormone receptor binding (molecular function, GO:0005131)
- LOC106607462: enables, ISS
- gh: enables, IPI with UniProtKB:Q3Y4E0, UniProtKB:Q5I2A8, UniProtKB:Q5J7P6 (occurs in blood plasma) PMID:25159100; enables, IPI with UniProtKB:Q3Y4E0, UniProtKB:Q5J7P6 (occurs in liver; occurs in gill) PMID:22906423
- LOC100136588: enables, IPI with UniProtKB:Q3Y4E0, UniProtKB:Q5I2A8, UniProtKB:Q5J7P6 (occurs in blood plasma) PMID:25159100; enables, IPI with UniProtKB:Q3Y4E0, UniProtKB:Q5J7P6 (occurs in liver; occurs in gill) PMID:22906423

guanyl-nucleotide exchange factor activity (molecular function, GO:0005085)
- EI2BE: contributes to, ISS
- EI2BG: contributes to, ISS
- tsfm: enables, ISS
- lamtor2: contributes to, ISS

histone H3K36 demethylase activity (molecular function, GO:0051864)
- kdm8: enables, ISS

hormone receptor binding (molecular function, GO:0051427)
- D6BP01: enables, ISS (occurs in hepatocyte)

identical protein binding (molecular function, GO:0042802)
- P86693: enables, IDA PMID:10220069
- AJL2: enables, IDA PMID:10390051; enables, IDA PMID:21109028

insulin-like growth factor receptor binding (molecular function, GO:0005159)
- A4GUE7: enables, ISS

interleukin-1, type I receptor binding (molecular function, GO:0005150)
- il-1racp (Interleukin 1 receptor accessory protein): enables, IPI with UniProtKB:Q8QFN4 PMID:15722231
- IL-1RL (Interleukin-1 receptor type I): enables, IPI with UniProtKB:Q70YG5 PMID:15722231

iron ion binding (molecular function, GO:0005506)
- fbxl5: enables, ISS

leucine zipper domain binding (molecular function, GO:0043522)
- NUP62 (Nuclear pore glycoprotein p62): enables, ISS

luteinizing hormone receptor activity (molecular function, GO:0004964)
- lh-R: enables, IMP PMID:19442667

lutropin-choriogonadotropic hormone receptor binding (molecular function, GO:0031775)
- Q9W6Q7: enables, ISS

lysozyme activity (molecular function, GO:0003796)
- Q9DD55: enables, IDA (occurs in head kidney; occurs in macrophage; happens during response to protozoan) PMID:11271600; enables, IDA (occurs in blood serum) PMID:24161776

mRNA 3'-UTR binding (molecular function, GO:0003730)
- nicol1: enables, ISS

mRNA binding (molecular function, GO:0003729)
- ncbp2: enables, ISS
- fyttd1: enables, ISS

magnesium ion binding (molecular function, GO:0000287)
- ran: enables, ISS

mannan binding (molecular function, GO:2001065)
- AJL2: enables, IDA PMID:21109028

melibiose binding (molecular function, GO:1903777)
- SAL: enables, ISS

membrane destabilizing activity (molecular function, GO:0140912)
- H2A: enables, ISS

membrane insertase activity (molecular function, GO:0032977)
- emc4: contributes to, ISS

metal-dependent deubiquitinase activity (molecular function, GO:0140492)
- brcc3: enables, ISS

metallopeptidase activity (molecular function, GO:0008237)
- brcc3: enables, ISS

methylthioribulose 1-phosphate dehydratase activity (molecular function, GO:0046570)
- apip: enables, ISS

microtubule binding (molecular function, GO:0008017)
- ska2: enables, ISS
- SBDS: enables, ISS

molecular adaptor activity (molecular function, GO:0060090)
- lamtor2: contributes to, ISS

molecular_function (molecular function, GO:0003674)
- CRFa: enables, ND
- elovl4: enables, ND
- foxp3: enables, ND
- GHRL-2: enables, ND
- D2D0D7: enables, ND
- PCNA: enables, ND
- SOCS2a: enables, ND
- Q9W6Q8: enables, ND
- TAGL: enables, ND
- Q98991: enables, ND
- p47phox: enables, ND
- IGF-II: enables, ND
- CISH: enables, ND
- SPD2A: enables, ND
- GTHB2: enables, ND
- IRF2: enables, ND
- B7SVK1: enables, ND
- B7SVK0: enables, ND
- B7SVJ8: enables, ND
- foxl2A: enables, ND
- Q98992: enables, ND
- IRF-2: enables, ND
- PRLR: enables, ND
- IFNA1: enables, ND
- insulin-like growth factor I: enables, ND
- FLOT1: enables, ND
- LOC123741673: enables, ND
- A3RK72: enables, ND
- P84408: enables, ND
- SOCS2b: enables, ND
- D2K6A7: enables, ND
- A4GUE9: enables, ND
- mx1: enables, ND
- NATTL: enables, ND
- FABPI: enables, ND
- Q8UWH5: enables, ND
- GHRL-1: enables, ND
- G6PD: enables, ND
- casp3: enables, ND
- K4L8I3: enables, ND
- LOC123723647: enables, ND
- LOC123741677: enables, ND

neutral L-amino acid:sodium symporter activity (molecular function, GO:0005295)
- S6A19: enables, IDA PMID:27255547

nitric-oxide synthase activity (molecular function, GO:0004517)
- Q9YHU8: enables, IDA (occurs in gill filament; occurs in ionocyte) PMID:15767302
- O93460: enables, IDA (occurs in gill filament; occurs in gill lamella; occurs in ionocyte) PMID:15767302

nuclear estrogen receptor activity (molecular function, GO:0030284)
- esr1: enables, ISS
- ESR1: enables, ISS

nuclear glucocorticoid receptor activity (molecular function, GO:0004883)
- C6KE15: enables, ISS

nuclear receptor activity (molecular function, GO:0004879)
- thra1 (Thyroid hormone receptor alpha): enables, ISS

oxidoreductase activity, acting on the CH-OH group of donors, NAD or NADP as acceptor (molecular function, GO:0016616)
- prxl2b: enables, ISS

oxysterol binding (molecular function, GO:0008142)
- gpr183: enables, ISS

pentraxin binding (molecular function, GO:0001864)
- P86693: enables, IDA PMID:10220069

peptidase inhibitor activity (molecular function, GO:0030414)
- CYT (Cystatin domain-containing protein): enables, ISS

peptide binding (molecular function, GO:0042277)
- CRIP1: enables, ISS

peptide hormone binding (molecular function, GO:0017046)
- GHR1: enables, IPI with UniProtKB:P10814 (occurs in blood plasma) PMID:25159100; enables, IPI with UniProtKB:Q5SDS1 (occurs in blood plasma) PMID:25159100; enables, IPI with UniProtKB:Q5SDS1 (occurs in liver; occurs in gill) PMID:22906423
- Q3Y4E0: enables, IPI with UniProtKB:P10814 (occurs in blood plasma) PMID:25159100; enables, IPI with UniProtKB:Q5SDS1 (occurs in blood plasma) PMID:25159100; enables, IPI with UniProtKB:Q5SDS1 (occurs in liver; occurs in gill) PMID:22906423

peptidyl-tRNA hydrolase activity (molecular function, GO:0004045)
- mrpl58: enables, ISS

phosphatase inhibitor activity (molecular function, GO:0019212)
- ensa: enables, ISS

phospholipase D activator activity (molecular function, GO:1990583)
- ARL1: enables, ISS

phosphopyruvate hydratase activity (molecular function, GO:0004634)
- ENO3: enables, ISS

photoreceptor activity (molecular function, GO:0009881)
- O13018: enables, IDA PMID:9665123

poly-ADP-D-ribose binding (molecular function, GO:0072572)
- rnf146: enables, ISS

polyubiquitin modification-dependent protein binding (molecular function, GO:0031593)
- brcc3: enables, ISS
- abraxas1: enables, ISS

prolactin receptor binding (molecular function, GO:0005148)
- prl: enables, ISS

protease binding (molecular function, GO:0002020)
- salarin: enables, IDA PMID:10583403

protein binding (molecular function, GO:0005515)
- TLR (TIR domain-containing protein): enables, IPI with UniProtKB:A0A0A8LEX5 PMID:25576824

protein heterodimerization activity (molecular function, GO:0046982)
- Q9W6Q7: enables, ISS
- pafah1b1-2: enables, ISS
- pafah1b1-1: enables, ISS

protein homodimerization activity (molecular function, GO:0042803)
- STAT1: enables, IDA PMID:20353564
- AGAL: enables, ISS
- STAT1a: enables, IDA PMID:20353564
- A7LH49: enables, IDA PMID:20353564
- cisd2b: enables, ISS
- cisd2a: enables, ISS
- SAL: enables, ISS

protein kinase binding (molecular function, GO:0019901)
- SOCS1: enables, IMP PMID:24582990

protein phosphatase 2A binding (molecular function, GO:0051721)
- ensa: enables, ISS

protein phosphatase regulator activity (molecular function, GO:0019888)
- ensa: enables, ISS

protein tyrosine kinase binding (molecular function, GO:1990782)
- STAT1: enables, IPI with UniProtKB:S5R2L7, UniProtKB:S5R5H7, UniProtKB:S5RA51, UniProtKB:S5RNB2 PMID:25379383
- STAT1a: enables, IPI with UniProtKB:S5R2L7, UniProtKB:S5R5H7, UniProtKB:S5RA51, UniProtKB:S5RNB2 PMID:25379383
- X2KK07: enables, IPI with UniProtKB:S5R2L7, UniProtKB:S5R5H7, UniProtKB:S5RA51, UniProtKB:S5RNB2 PMID:25379383
- A7LH49: enables, IPI with UniProtKB:S5R2L7, UniProtKB:S5R5H7, UniProtKB:S5RA51, UniProtKB:S5RNB2 PMID:25379383
- STAT3: enables, IPI with UniProtKB:S5R2L7, UniProtKB:S5R5H7, UniProtKB:S5RA51, UniProtKB:S5RNB2 PMID:25379383
- X2KN52: enables, IPI with UniProtKB:S5R2L7, UniProtKB:S5R5H7, UniProtKB:S5RA51, UniProtKB:S5RNB2 PMID:25379383
- STAT2: enables, IPI with UniProtKB:S5R2L7, UniProtKB:S5R5H7, UniProtKB:S5RA51, UniProtKB:S5RNB2 PMID:25379383

protein-lysine N-methyltransferase activity (molecular function, GO:0016279)
- setd6: enables, ISS

proton channel activity (molecular function, GO:0015252)
- mt-atp6: enables, ISS

rRNA binding (molecular function, GO:0019843)
- eral1: enables, ISS
- SBDS: enables, ISS

rhamnose binding (molecular function, GO:0033296)
- SAL: enables, ISS

ribosomal small subunit binding (molecular function, GO:0043024)
- eral1: enables, ISS

ribosome binding (molecular function, GO:0043022)
- pym1b: enables, ISS
- pym1a: enables, ISS

sequence-specific DNA binding (molecular function, GO:0043565)
- C6KE15: enables, ISS
- thap1 (THAP domain-containing protein 1): enables, ISS
- zgpat: enables, ISS

serine C-palmitoyltransferase activity (molecular function, GO:0004758)
- sptssa: enables, ISS

serine-type endopeptidase activity (molecular function, GO:0004252)
- TRYP: enables, IDA (part of lumen of digestive tract) PMID:24194304
- P84122: enables, EXP PMID:15236909

signaling receptor binding (molecular function, GO:0005102)
- AGAL: enables, ISS

snRNA binding (molecular function, GO:0017069)
- ncbp2: enables, ISS

sodium:potassium:chloride symporter activity (molecular function, GO:0008511)
- NKCC1a: enables, IDA (occurs in gill filament; occurs in gill lamella) PMID:11353691

steroid hormone binding (molecular function, GO:1990239)
- C6KE15: enables, ISS

superoxide-generating NAD(P)H oxidase activity (molecular function, GO:0016175)
- gp91phox: enables, IMP (part of macrophage; part of head kidney) PMID:23548829

superoxide-generating NADPH oxidase activator activity (molecular function, GO:0016176)
- prl: enables, IDA (part of macrophage; part of head kidney) PMID:23548829

symporter activity (molecular function, GO:0015293)
- NKCC1a: enables, IDA PMID:11703079

testosterone 6-beta-hydroxylase activity (molecular function, GO:0050649)
- CP3AR: enables, ISS; enables, ISS (occurs in caecum; occurs in liver)

thyroid hormone binding (molecular function, GO:0070324)
- thra1: enables, ISS

transcription cis-regulatory region binding (molecular function, GO:0000976)
- hnf1a: enables, ISS

transcription coactivator activity (molecular function, GO:0003713)
- eny2-2: enables, ISS
- eny2-1: enables, ISS

transcription corepressor activity (molecular function, GO:0003714)
- HDAC3 (Histone deacetylase): enables, ISS

transcription factor binding (molecular function, GO:0008134)
- MyD88: enables, IPI with UniProtKB:B5X2E7, UniProtKB:B5XBN4, UniProtKB:B6CBU8, UniProtKB:C0HAD6 PMID:21990356
- myd88: enables, IPI with UniProtKB:B5X2E7, UniProtKB:B5XBN4, UniProtKB:B6CBU8, UniProtKB:C0HAD6 PMID:21990356

translation factor activity, RNA binding (molecular function, GO:0008135)
- EI2BG: contributes to, ISS

translation initiation factor activity (molecular function, GO:0003743)
- EI2BE: contributes to, ISS
- EI2BG: contributes to, ISS
- eif3e: contributes to, ISS
- eif3h: contributes to, ISS

translation release factor activity, codon nonspecific (molecular function, GO:0016150)
- mrpl58: enables, ISS

transmembrane protein transporter activity (molecular function, GO:0008320)
- SC61G: enables, ISS

tripeptidyl-peptidase activity (molecular function, GO:0008240)
- TPP1: enables, ISS

ubiquitin protein ligase activity (molecular function, GO:0061630)
- rbx1: enables, ISS

ubiquitin-protein transferase activity (molecular function, GO:0004842)
- rnf146: enables, ISS
- rbx1: contributes to, ISS

urea channel activity (molecular function, GO:0015265)
- AQP8: enables, IDA PMID:23868847
- aqp8aa1: enables, IDA PMID:23868847
- aqp8ab: enables, IDA PMID:23868847

water channel activity (molecular function, GO:0015250)
- A0A0K0LT60: enables, IDA PMID:25667219
- AQP8: enables, IDA PMID:23868847
- aqp8aa1: enables, IDA PMID:23868847
- A0A0K0LTP0: enables, IDA PMID:25667219
- A0A0K0LT76: enables, IDA PMID:25667219
- aqp8ab: enables, IDA PMID:23868847

zinc ion binding (molecular function, GO:0008270)
- mta: enables, ISS
- LOC100136589: enables, ISS
- CRIP1: enables, ISS
- apip: enables, ISS

Organism: Salmo salar
